Transcription factor: ZNF223 (zinc finger protein 223)
Species: Homo sapiens
Database: ChEA3 tissue library, endocrine glands
Content: genes co-expressed with the factor in samples of this tissue

Co-expressed genes (300):
HMGN5, GLOD5, ZFP69, GSTM5, ALKBH3, GSTM4, PLCD4, AIMP1, APOBEC3H, AC018463.5, HEXIM2, GORASP2, NRG3, LYPLAL1, NT5C3AP1, CATSPERT, ANKDD1B, KRABD1, TOE1, ZNF502, SELENOS, C9orf43, ZNF346, NOAZFP, CHAC2,
COPS6, CBLL1, PIWIL4, NSMCE1, BECN1, ZHX1-C8orf76, TULP2, GLRA4, HNRNPDL, PTPMT1, WFIKKN2, TFCP2, POP5, KEAP1, AC008074.1, PTCD3, NSMCE4A, RP11-169K16.8, VDAC3, RPL12P42, NSL1, RHOA, TRAPPC13, CD1D, RP11-178C3.1,
NPM1P22, WASHC3, ZMYND12, ING4, HYAL3, RP11-296A16.1, CRYZ, ZNF572, SPATA9, PPIB, RP5-874C20.8, TMEM59, TNNT1, RP3-369A17.6, SPMIP6, CSTF2, CTD-2026G22.1, MMP27, HS3ST6, MYL2, SH2D4B, DBX2, RP1-130H16.18, CANX, ASIP,
WDR38, CYP3A7-CYP3A51P, TNNT3, EEPD1, SLN, AC118758.1, TTLL10, SH2D2A, MAT2B, ALG1L1P, ZFP91-CNTF, C1orf87, TMEM151A, AC084219.2, CTC-260E6.2, CES1P1, SLC26A5, THPO, USP39, PSMC4, TRDN, LARP4P, TAC1, CTD-2583A14.10, SLC35A1,
CUTC, TSKS, CTC-398G3.1, ZNF622, CFAP61, TNNI2, TRA2A, ALDH3A1, PMF1-BGLAP, SELENOV, RAMP1, KCNQ4, CTD-2027I19.2, RPSAP8, SLC5A11, YJU2, SBK3, CATSPER3, GAL3ST1, MYL6P3, HSF2BP, ABCA11P, RP11-40G16.1, RTF2, SLC2A9,
SGF29, ACTG1P23, YBX3, CCDC47, XPNPEP2, ART5, AURKC, OPN4, PROC, INMT-MINDY4, PDE6G, FGD3, LARP7, PNPLA4, RP11-244F12.1, NDUFA5P11, NAA80, CRHR2, DALRD3, AMPD1, RBM11, GOLGA8K, ASGR2, LGALS12, ATG4A,
TAS2R14, RPS16, DHRS7C, RP1-96H9.5, STYK1, AC002310.11, C10orf90, RPS3AP29, ODAM, CYP2C8, IL11RA, RP11-447H19.1, THRAP3P1, SCFD1, UROD, RP11-680H20.1, ARPC4-TTLL3, LOC102724594, EGF, STAG3L1, ACTN2, GTF3C6, AC002985.3, RGS7, RASL10A,
CRYBB1, ZFP2, CCDC112, VPS26A, UBA3, EIF1, ACTRT3, EAF2, RFTN1P1, RP11-426L16.10, UNC45B, SEL1L2, VIP, JAKMIP1, MTMR14, FLNC, FNTB, ILKAP, MDH1B, THSD7B, PCDH19, RAP1A, RPL17P2, BFSP1, SLC25A12,
NPM1P12, PSMD6, PEX3, KRI1, IL18RAP, SLC26A9, RP11-578F21.6, SIRT4, ZNF213, PRTFDC1, AC073465.3, MAGOH, STX19, NMI, ABLIM2, GCHFR, PFN1P12, SH3GL1P3, HTRA2, RP11-443P15.2, THRAP3, RP11-676M6.1, DOK3, EEF1B2P4, FUBP3,
RP11-6L6.2, NPM1P9, TNNI1, PGAP2, RPS26P47, SMTNL1, GAB3, RPL7P38, PARD6A, RFPL1, AC008427.2, CCNC, TMSB4XP2, LRRFIP2, PHOSPHO2, OCSTAMP, PABIR2, GSTK1, MIOS, DNM3, AC091633.2, C11orf21, AL008723.1, LDHBP2, TRIM63,
RP11-696L21.2, NT5DC4, PEX14, MRRFP1, PIGF, KCNE2, ANGPTL8, NT5C3A, PCBP2P3, CRBN, RPL9P30, FDPSP1, YWHAZP6, SPA17, CTPS2, NUP93, SLC25A3, HNRNPA1P2, UPF2, DYNC1I1, CAVIN4, PDCL3P6, CTD-2574D22.6, ELMO2, CTC-448F2.6,
DPPA2, TM6SF2, DNM1P28, RPS4XP2, GAPDHP37, GSTM1, EFNA3, RIBC1, YWHAZP4, AAMP, MYF6, ZBTB49, IRX6, RP11-449H3.3, PPP1R3F, SLC6A12, MAPRE2, GLI1, TTC21A, MAP7D1, RASGEF1C, SERPINB1, FBXL5, IL15RA, BATF
